Factor: CG17385 (uncharacterized protein)
Species: Drosophila melanogaster
Database: GTRD 18.06
Method: at least one ChIP-seq meta-cluster of the factor in the promoter, -1000 to +100 bp from the transcription start site

Bound genes (2):
Gprk2, PNPase
